AMCINONIDE
Homo sapiens, DGIdb

Targets (7):
- NR3C1 (nuclear receptor subfamily 3 group C member 1): agonist; ChEMBL, TEND, TdgClinicalTrial
- AR (androgen receptor): DTC
- NPSR1 (neuropeptide S receptor 1): DTC
- HIF1A (hypoxia inducible factor 1 subunit alpha): DTC
- IDH1 (isocitrate dehydrogenase (NADP(+)) 1): DTC
- ANXA1 (annexin A1): TEND
- GMNN (geminin DNA replication inhibitor): DTC
